Relations of Homo sapiens CS in MSigDB transcription factor motif sets, through Pathway Commons

CS has its expression controlled by ATF3; CEBPA; CUX1; ESRRA; GATA1; GATA6; GTF2A1; GTF2A2; HNF1A; HOXA4; LEF1; MAZ; NF1; PAX4; POU3F2; PRRX2; SF1; SP1; SREBF1; STAT1; TFCP2; VSX1.